# nucleotide sugar metabolic pathway

Organism: Homo sapiens
Source: Rat Genome Database Pathway Ontology annotations
Evidence codes: EXP inferred from experiment; IEA electronic annotation

Those metabolic reactions involved in the synthesis, utilization and/or degradation of nucleotide sugars. Nucleotide sugars are glycosyl donors usually classified depending on the type of the nucleoside forming them. Several are used in animals and many others can be found in plants and bacteria.

Genes annotated directly: EXP from SMPDB; IEA from KEGG (8):
- GALE (UDP-galactose-4-epimerase)
- GALK1 (galactokinase 1)
- GALT (galactose-1-phosphate uridylyltransferase)
- GCK (glucokinase)
- PGM1 (phosphoglucomutase 1)
- UGDH (UDP-glucose 6-dehydrogenase)
- UGP2 (UDP-glucose pyrophosphorylase 2)
- UXS1 (UDP-glucuronate decarboxylase 1)

Genes annotated directly: IEA from KEGG (40):
- GMDS (GDP-mannose 4,6-dehydratase)
- CHIA (chitinase acidic)
- MPI (mannose phosphate isomerase)
- CYB5R3 (cytochrome b5 reductase 3)
- FPGT (fucose-1-phosphate guanylyltransferase)
- NAGK (N-acetylglucosamine kinase)
- NANS (N-acetylneuraminate synthase)
- PMM2 (phosphomannomutase 2)
- NPL (N-acetylneuraminate pyruvate lyase)
- GNPNAT1 (glucosamine-phosphate N-acetyltransferase 1)
- GFPT1 (glutamine--fructose-6-phosphate transaminase 1)
- UAP1 (UDP-N-acetylglucosamine pyrophosphorylase 1)
- HEXB (hexosaminidase subunit beta)
- PGM2 (phosphoglucomutase 2)
- GNE (glucosamine (UDP-N-acetyl)-2-epimerase/N-acetylmannosamine kinase)
- CMAS (cytidine monophosphate N-acetylneuraminic acid synthetase)
- HK3 (hexokinase 3)
- GPI (glucose-6-phosphate isomerase)
- CYB5R1 (cytochrome b5 reductase 1)
- HKDC1 (hexokinase domain containing 1)
- GALK2 (galactokinase 2)
- RENBP (renin binding protein)
- GNPDA2 (glucosamine-6-phosphate deaminase 2)
- UAP1L1 (UDP-N-acetylglucosamine pyrophosphorylase 1 like 1)
- GMPPA (GDP-mannose pyrophosphorylase A)
- GNPDA1 (glucosamine-6-phosphate deaminase 1)
- AMDHD2 (amidohydrolase domain containing 2)
- HK2 (hexokinase 2)
- GFUS (GDP-L-fucose synthase)
- FCSK (fucose kinase)
- HEXA (hexosaminidase subunit alpha)
- PGM3 (phosphoglucomutase 3)
- HK1 (hexokinase 1)
- NANP (N-acetylneuraminic acid phosphatase)
- GFPT2 (glutamine--fructose-6-phosphate transaminase 2)
- CHIT1 (chitinase 1)
- CHI3L1 (chitinase 3 like 1)
- CYB5R2 (cytochrome b5 reductase 2)
- PMM1 (phosphomannomutase 1)
- GMPPB (GDP-mannose pyrophosphorylase B)

Identifier: PW:0000055
Parent terms: is a carbohydrate metabolic pathway
